Compound: CHEMBL575896
Species: Homo sapiens
Database: DSigDB
Evidence: Therapeutic Target Database

Inhibitor (7):
- MMP12 (matrix metallopeptidase 12)
- MMP13 (matrix metallopeptidase 13)
- MMP14 (matrix metallopeptidase 14)
- MMP2 (matrix metallopeptidase 2)
- MMP21 (matrix metallopeptidase 21)
- MMP8 (matrix metallopeptidase 8)
- MMP9 (matrix metallopeptidase 9)
